Disease: Parainfluenza
Species: Homo sapiens
Database: DisGeNET, all sources
UMLS: C0030389
Class: Disease or Syndrome

Score below 0.1, mostly text-mined (36):
MYOM2 ACTB CD55 CXCL8 OCA2 STAT1 CASP3 CFTR CLDN7 CSF2 CSTB CBLIF AGFG1 ICAM1 IFIT1 IFNG IL1B IL6 CD46 MIP PI4KB PLK1 RAB27A THBS1 TLR1
RAB11A CLDN1 FASTK SEC14L2 IL17D MYDGF IFIH1 NLRP3 AMOTL1 IL27 LINC01672
